Organism: Homo sapiens
Source: miEAA, NPInter mature

microRNAs (101):
- hsa-miR-1178-3p
- hsa-miR-1207-3p
- hsa-miR-124-3p
- hsa-miR-1256
- hsa-miR-1283
- hsa-miR-1287-5p
- hsa-miR-129-2-3p
- hsa-miR-1296-5p
- hsa-miR-1298-5p
- hsa-miR-139-3p
- hsa-miR-155-3p
- hsa-miR-181a-3p
- hsa-miR-181b-5p
- hsa-miR-181c-3p
- hsa-miR-181d-5p
- hsa-miR-186-3p
- hsa-miR-188-3p
- hsa-miR-1911-3p
- hsa-miR-194-3p
- hsa-miR-1976
- hsa-miR-19a-3p
- hsa-miR-19b-1-5p
- hsa-miR-19b-2-5p
- hsa-miR-205-3p
- hsa-miR-2052
- hsa-miR-20a-3p
- hsa-miR-216b-5p
- hsa-miR-2276-3p
- hsa-miR-26a-2-3p
- hsa-miR-2909
- hsa-miR-302f
- hsa-miR-3065-3p
- hsa-miR-3120-3p
- hsa-miR-3121-3p
- hsa-miR-3125
- hsa-miR-3133
- hsa-miR-3140-3p
- hsa-miR-3148
- hsa-miR-3185
- hsa-miR-33a-3p
- hsa-miR-33b-3p
- hsa-miR-340-3p
- hsa-miR-34a-3p
- hsa-miR-34b-3p
- hsa-miR-374a-3p
- hsa-miR-374b-3p
- hsa-miR-4251
- hsa-miR-4255
- hsa-miR-4262
- hsa-miR-4267
- hsa-miR-4273
- hsa-miR-4274
- hsa-miR-4289
- hsa-miR-4310
- hsa-miR-4320
- hsa-miR-4327
- hsa-miR-4328
- hsa-miR-450b-3p
- hsa-miR-488-3p
- hsa-miR-493-3p
- hsa-miR-494-3p
- hsa-miR-497-3p
- hsa-miR-499a-3p
- hsa-miR-506-3p
- hsa-miR-507
- hsa-miR-508-3p
- hsa-miR-513b-5p
- hsa-miR-520d-3p
- hsa-miR-524-3p
- hsa-miR-539-5p
- hsa-miR-543
- hsa-miR-545-3p
- hsa-miR-548a-5p
- hsa-miR-548b-3p
- hsa-miR-548c-3p
- hsa-miR-548d-3p
- hsa-miR-548h-5p
- hsa-miR-548i
- hsa-miR-548j-5p
- hsa-miR-548k
- hsa-miR-548l
- hsa-miR-548n
- hsa-miR-548p
- hsa-miR-548t-5p
- hsa-miR-548w
- hsa-miR-551b-3p
- hsa-miR-557
- hsa-miR-559
- hsa-miR-568
- hsa-miR-570-3p
- hsa-miR-582-3p
- hsa-miR-583
- hsa-miR-586
- hsa-miR-587
- hsa-miR-590-3p
- hsa-miR-618
- hsa-miR-664a-3p
- hsa-miR-7-1-3p
- hsa-miR-7-2-3p
- hsa-miR-766-3p
- hsa-miR-885-3p

microRNA set: OTUD1
